Organism: Homo sapiens
Source: Enrichr library PFOCR Pathways 2023
Set type: genes read from a pathway figure of a published paper
Resource: https://pfocr.wikipathways.org/

Genes (151):
SMAD3, NTRK2, CCND1, WWC1, ARRDC1, MAPK1, RASA1, ERBB2, CRB1, TCF7, KDM5A, MYCL, RHEB, ROS1, NOTCH1, HRAS, TGFBR2, DKK4, CBL, ERBB3, ARAF, MDM4, KRAS, CCN3, CDKN1A,
CTNNB1, NOTCH3, PTPN14, KEAP1, MXD1, SMAD4, CUL1, GSK3B, TLE1, TP53, FAT3, ERBB4, SAV1, MET, NFE2L2, RPTOR, MXI1, SPEN, FGFR4, CSNK1E, DNER, DKK3, NTRK1, TGFBR1, RB1,
DCHS1, MLX, CDK6, NOTCH2, CDK4, ATM, RAC1, E2F1, IGF1R, CHEK2, NF1, INPP4B, PTPN11, RET, PSEN2, JAG2, MLXIP, NRAS, FGFR1, MAML3, TLE3, ZNRF3, MNT, MTOR, ACVR2A,
MYC, FBXW7, CRB2, JAK2, TLE4, MAX, CDKN2A, MXD4, PDGFRA, CCND3, CDK2, FLT3, CCNE1, FAT4, MGA, LATS2, DKK1, NF2, PTEN, STK11, BRAF, MDM2, FAT1, DCHS2, CDKN1B,
RIT1, TCF7L1, KIT, MYCN, CREBBP, EP300, FGFR3, CDKN2B, MXD3, FGFR2, DKK2, SFRP4, STK3, CUL3, SFRP5, EGFR, NOTCH4, APC, SFRP1, RAF1, FAT2, AXIN1, SOS1, AXIN2, RICTOR,
CNTN6, ERRFI1, TLE2, LATS1, MAP2K1, ACVR1B, KAT2B, ABL1, CSNK1D, SMAD2, CDKN2C, CCND2, ALK, SFRP2, PIK3R2, AKT1, WIF1, NTRK3, PPP2R1A, MAP2K2, STK4, RNF43, TEAD2, YAP1, TAFAZZIN,
MLXIPL

Gene list: PMC7738566 F3
Study: PMC7738566
